Organism: Xenopus tropicalis
Source: Gene Ontology annotations
Aspect: cellular component
Evidence codes: IBA biological aspect of ancestor

Genes annotated directly (2):
- noc4l (nucleolar complex associated 4 homolog): part of, IBA
- nop14 (NOP14 nucleolar protein): part of, IBA

GO term: Noc4p-Nop14p complex
A heterodimer associated with precursors of the eukaryotic small ribosomal subunit, including the 90S preribosome; involved in small subunit biogenesis.
Identifier: GO:0030692
Synonyms: Nop7 complex; Nop7 subcomplex
Parent terms: is a Noc complex; part of 90S preribosome; part of preribosome, small subunit precursor
